Organism: Gallus gallus
Source: Gene Ontology annotations
Aspect: molecular function
Evidence codes: IEA electronic annotation; ISS sequence or structural similarity

Genes annotated directly (1):
- COLEC11 (collectin subfamily member 11): enables, IEA; ISS

GO term: calcium-dependent carbohydrate binding
Binding to a carbohydrate in the presence of calcium.
Identifier: GO:0120153
Parent terms: is a carbohydrate binding
